microRNA set: Hepatitis B
Species: Mus musculus
Database: miEAA, KEGG mature

microRNAs (338):
mmu-let-7a-5p, mmu-let-7b-5p, mmu-let-7c-5p, mmu-let-7d-5p, mmu-let-7e-5p, mmu-let-7f-5p, mmu-let-7g-5p, mmu-let-7i-5p, mmu-miR-101a-3p, mmu-miR-103-3p, mmu-miR-105, mmu-miR-106a-5p, mmu-miR-106b-5p, mmu-miR-10a-3p, mmu-miR-10a-5p, mmu-miR-10b-5p, mmu-miR-1187, mmu-miR-1190, mmu-miR-1192, mmu-miR-1195, mmu-miR-1197-3p, mmu-miR-1198-5p, mmu-miR-1199-5p, mmu-miR-122-5p, mmu-miR-1224-5p,
mmu-miR-124-3p, mmu-miR-1258-5p, mmu-miR-125a-3p, mmu-miR-125a-5p, mmu-miR-125b-2-3p, mmu-miR-125b-5p, mmu-miR-1264-3p, mmu-miR-126a-3p, mmu-miR-126a-5p, mmu-miR-128-3p, mmu-miR-129-1-3p, mmu-miR-129-2-3p, mmu-miR-129-5p, mmu-miR-1306-5p, mmu-miR-130b-3p, mmu-miR-132-3p, mmu-miR-133a-3p, mmu-miR-134-5p, mmu-miR-135a-2-3p, mmu-miR-136-5p, mmu-miR-138-5p, mmu-miR-140-5p, mmu-miR-141-3p, mmu-miR-142a-3p, mmu-miR-143-3p,
mmu-miR-144-3p, mmu-miR-145a-5p, mmu-miR-146a-3p, mmu-miR-146a-5p, mmu-miR-146b-5p, mmu-miR-148a-3p, mmu-miR-148b-3p, mmu-miR-149-5p, mmu-miR-150-5p, mmu-miR-152-3p, mmu-miR-155-5p, mmu-miR-15a-5p, mmu-miR-15b-5p, mmu-miR-16-5p, mmu-miR-17-5p, mmu-miR-181a-5p, mmu-miR-181b-5p, mmu-miR-182-5p, mmu-miR-185-5p, mmu-miR-188-3p, mmu-miR-1894-5p, mmu-miR-1896, mmu-miR-1898, mmu-miR-18a-5p, mmu-miR-18b-5p,
mmu-miR-1904, mmu-miR-1907, mmu-miR-1912-3p, mmu-miR-1927, mmu-miR-1941-3p, mmu-miR-1950, mmu-miR-1953, mmu-miR-1955-3p, mmu-miR-1958, mmu-miR-195a-5p, mmu-miR-1960, mmu-miR-1961, mmu-miR-1968-5p, mmu-miR-196a-5p, mmu-miR-196b-5p, mmu-miR-1983, mmu-miR-199a-3p, mmu-miR-199a-5p, mmu-miR-19a-3p, mmu-miR-19b-3p, mmu-miR-1b-5p, mmu-miR-200a-3p, mmu-miR-200b-3p, mmu-miR-200c-3p, mmu-miR-201-5p,
mmu-miR-202-3p, mmu-miR-203-3p, mmu-miR-204-5p, mmu-miR-208a-5p, mmu-miR-20a-5p, mmu-miR-20b-5p, mmu-miR-210-3p, mmu-miR-212-3p, mmu-miR-2136, mmu-miR-214-3p, mmu-miR-216a-5p, mmu-miR-216b-5p, mmu-miR-2183, mmu-miR-21a-5p, mmu-miR-22-3p, mmu-miR-223-3p, mmu-miR-224-5p, mmu-miR-23a-3p, mmu-miR-23b-3p, mmu-miR-23b-5p, mmu-miR-24-3p, mmu-miR-26a-5p, mmu-miR-27a-3p, mmu-miR-27a-5p, mmu-miR-27b-3p,
mmu-miR-290a-5p, mmu-miR-291a-3p, mmu-miR-291b-3p, mmu-miR-292a-5p, mmu-miR-294-3p, mmu-miR-295-3p, mmu-miR-296-3p, mmu-miR-297a-5p, mmu-miR-297b-3p, mmu-miR-297b-5p, mmu-miR-297c-5p, mmu-miR-298-5p, mmu-miR-29a-3p, mmu-miR-29b-1-5p, mmu-miR-29b-2-5p, mmu-miR-29b-3p, mmu-miR-29c-3p, mmu-miR-301b-3p, mmu-miR-302a-3p, mmu-miR-302b-3p, mmu-miR-302d-3p, mmu-miR-3057-3p, mmu-miR-3058-5p, mmu-miR-3064-5p, mmu-miR-3065-5p,
mmu-miR-3068-5p, mmu-miR-3069-3p, mmu-miR-3070-2-3p, mmu-miR-3070-3p, mmu-miR-3075-5p, mmu-miR-3077-3p, mmu-miR-3079-5p, mmu-miR-3082-3p, mmu-miR-3082-5p, mmu-miR-3085-3p, mmu-miR-3086-3p, mmu-miR-3087-3p, mmu-miR-3089-5p, mmu-miR-3093-3p, mmu-miR-3095-3p, mmu-miR-3095-5p, mmu-miR-3097-3p, mmu-miR-3097-5p, mmu-miR-3098-3p, mmu-miR-30a-5p, mmu-miR-30b-5p, mmu-miR-30c-5p, mmu-miR-30d-5p, mmu-miR-30e-5p, mmu-miR-31-5p,
mmu-miR-3100-5p, mmu-miR-3102-3p, mmu-miR-3104-5p, mmu-miR-3105-3p, mmu-miR-3106-5p, mmu-miR-3110-5p, mmu-miR-320-3p, mmu-miR-322-5p, mmu-miR-324-3p, mmu-miR-326-3p, mmu-miR-329-3p, mmu-miR-330-5p, mmu-miR-335-3p, mmu-miR-335-5p, mmu-miR-338-5p, mmu-miR-339-5p, mmu-miR-340-5p, mmu-miR-342-3p, mmu-miR-342-5p, mmu-miR-344d-3p, mmu-miR-344e-3p, mmu-miR-344f-3p, mmu-miR-344f-5p, mmu-miR-345-3p, mmu-miR-3470b,
mmu-miR-3471, mmu-miR-3473a, mmu-miR-3473d, mmu-miR-3475-3p, mmu-miR-34a-5p, mmu-miR-34b-5p, mmu-miR-350-3p, mmu-miR-351-5p, mmu-miR-3572-3p, mmu-miR-362-3p, mmu-miR-362-5p, mmu-miR-363-5p, mmu-miR-367-3p, mmu-miR-375-3p, mmu-miR-376a-3p, mmu-miR-376b-3p, mmu-miR-376c-3p, mmu-miR-377-3p, mmu-miR-378a-3p, mmu-miR-380-3p, mmu-miR-381-3p, mmu-miR-384-5p, mmu-miR-3965, mmu-miR-3971, mmu-miR-410-3p,
mmu-miR-410-5p, mmu-miR-412-3p, mmu-miR-425-5p, mmu-miR-429-3p, mmu-miR-433-3p, mmu-miR-434-3p, mmu-miR-449a-5p, mmu-miR-450b-3p, mmu-miR-450b-5p, mmu-miR-451a, mmu-miR-455-3p, mmu-miR-463-3p, mmu-miR-465a-5p, mmu-miR-465b-5p, mmu-miR-465c-5p, mmu-miR-466a-3p, mmu-miR-466a-5p, mmu-miR-466b-3p, mmu-miR-466c-3p, mmu-miR-466d-3p, mmu-miR-466d-5p, mmu-miR-466e-3p, mmu-miR-466e-5p, mmu-miR-466f, mmu-miR-466f-3p,
mmu-miR-466f-5p, mmu-miR-466g, mmu-miR-466h-3p, mmu-miR-466h-5p, mmu-miR-466i-3p, mmu-miR-466i-5p, mmu-miR-466j, mmu-miR-466k, mmu-miR-466l-3p, mmu-miR-466l-5p, mmu-miR-466m-3p, mmu-miR-466m-5p, mmu-miR-466n-3p, mmu-miR-466n-5p, mmu-miR-466o-3p, mmu-miR-466p-3p, mmu-miR-466p-5p, mmu-miR-466q, mmu-miR-467a-5p, mmu-miR-467f, mmu-miR-467g, mmu-miR-489-3p, mmu-miR-495-3p, mmu-miR-497a-5p, mmu-miR-503-5p,
mmu-miR-504-5p, mmu-miR-505-5p, mmu-miR-509-5p, mmu-miR-5101, mmu-miR-511-3p, mmu-miR-5110, mmu-miR-5113, mmu-miR-5114, mmu-miR-5116, mmu-miR-5119, mmu-miR-5125, mmu-miR-5127, mmu-miR-5133, mmu-miR-5135, mmu-miR-539-3p, mmu-miR-541-5p, mmu-miR-544-5p, mmu-miR-546, mmu-miR-547-3p, mmu-miR-5626-3p, mmu-miR-590-3p, mmu-miR-590-5p, mmu-miR-665-3p, mmu-miR-669a-3-3p, mmu-miR-669a-3p,
mmu-miR-669b-5p, mmu-miR-669c-3p, mmu-miR-669f-3p, mmu-miR-669m-3p, mmu-miR-669m-5p, mmu-miR-669o-3p, mmu-miR-672-3p, mmu-miR-674-5p, mmu-miR-686, mmu-miR-692, mmu-miR-695, mmu-miR-697, mmu-miR-6998-3p, mmu-miR-7018-5p, mmu-miR-7025-5p, mmu-miR-703, mmu-miR-706, mmu-miR-709, mmu-miR-717, mmu-miR-7220-5p, mmu-miR-741-3p, mmu-miR-758-3p, mmu-miR-763, mmu-miR-7a-1-3p, mmu-miR-7a-2-3p,
mmu-miR-7a-5p, mmu-miR-7b-5p, mmu-miR-873a-5p, mmu-miR-875-5p, mmu-miR-876-5p, mmu-miR-877-5p, mmu-miR-878-5p, mmu-miR-881-3p, mmu-miR-882, mmu-miR-9-5p, mmu-miR-92a-3p, mmu-miR-93-5p, mmu-miR-98-5p
